microRNA set: GSG2
Species: Homo sapiens
Database: miEAA, NPInter mature

microRNAs (2):
hsa-miR-193b-3p, hsa-miR-93-3p
